Relations of Homo sapiens CDH13 in curated interaction databases, through Pathway Commons

CDH13 interacts with ADIPOQ (HPRD) [PMID 15210937]; AGPAT5 (IntAct/BioGRID) [PMID 28514442, 33961781]; APBB1 (IntAct) [PMID 24284412]; ARF5 (IntAct/BioGRID) [PMID 28514442]; ATF2 (BIND) [PMID 15546613]; AURKA (IntAct/BioGRID) [PMID 25640309]; CASP8 (IntAct/BioGRID) [PMID 25640309]; CCND1 (IntAct/BioGRID) [PMID 25640309]; CFTR (IntAct) [PMID 29924966, 31324722]; CHEK2 (IntAct/BioGRID) [PMID 25640309]; CHPT1 (IntAct/BioGRID) [PMID 28514442, 33961781]; DGUOK (IntAct/BioGRID) [PMID 26186194, 28514442]; DNAAF2 (IntAct/BioGRID) [PMID 26186194, 28514442, 33961781]; DSTYK (IntAct/BioGRID) [PMID 28514442, 33961781]; E2F4 (BIND) [PMID 11799067, 15525513, 15782160]; ERMP1 (IntAct/BioGRID) [PMID 28514442, 33961781]; ESR1 (BIND) [PMID 15345050]; GABRA1 (IntAct) [PMID 33972691]; GHITM (IntAct/BioGRID) [PMID 28514442]; GPM6A (BioGRID) [PMID 33961781]; H3-4 (BIND) [PMID 16025112]; HAX1 (BioGRID) [PMID 26186194]; HDAC6 (BioGRID) [PMID 35676659]; HMMR (IntAct/BioGRID) [PMID 25640309]; HTT (IntAct) [PMID 32814053].
CDH13 interacts with INSIG1 (IntAct/BioGRID) [PMID 28514442, 33961781]; ITGB1 (IntAct) [PMID 33972691]; ITGB3 (IntAct) [PMID 33972691]; JUN (BIND) [PMID 15546613]; MAPK6 (IntAct/BioGRID) [PMID 21900206]; MDC1 (IntAct/BioGRID) [PMID 29656893]; MTNR1B (IntAct/BioGRID) [PMID 26514267]; MYC (BioGRID) [PMID 35013218]; NUFIP1 (IntAct/BioGRID) [PMID 26186194, 28514442]; PIGU (IntAct/BioGRID) [PMID 28514442]; POLR2A (BIND) [PMID 15899964]; PTPN1 (IntAct/BioGRID) [PMID 25640309]; RAD51 (IntAct/BioGRID) [PMID 25640309]; RBL2 (BIND) [PMID 15525513]; RPL23 (IntAct/BioGRID) [PMID 28514442]; RRAGB (IntAct/BioGRID) [PMID 28514442]; SEC14L1 (IntAct/BioGRID) [PMID 28514442, 33961781]; SIK2 (BioGRID) [PMID 33947818]; SP1 (BIND) [PMID 3040262]; TAF1 (BIND) [PMID 15899964, 15988478]; TFAP2A (BIND) [PMID 3040262]; TGOLN2 (BioGRID) [PMID 35696571]; TMX4 (IntAct/BioGRID) [PMID 28514442]; TRIM67 (BioGRID) [PMID 36215168]; TUBB3 (IntAct/BioGRID) [PMID 28514442, 33961781].
CDH13 interacts with TUBB8 (IntAct/BioGRID) [PMID 28514442, 33961781]; UQCC1 (IntAct/BioGRID) [PMID 28514442]; VMP1 (IntAct/BioGRID) [PMID 28514442, 33961781]; YBX1 (BIND) [PMID 15750632]; ZBTB18 (IntAct) [PMID 35800763]; ZEB1 (BIND) [PMID 15674322].